Organism: Homo sapiens
Source: Harmonizome dataset Pathway Commons Protein-Protein Interactions
Set type: interacting protein
Association: protein-protein associations from low-throughput or high-throughput protein-protein interaction data
Measurement: association by data aggregation

Genes (794):
ABI1, ABL1, ABR, ACAP2, ACOT11, ACSF2, ACTBL2, ACTN4, ADAM10, ADRM1, AGK, AHNAK, AIDA, AKAP8L, AKT1S1, AMPH, ANAPC7, ANKFY1, ANKRD11, ANXA1, ANXA11, ANXA2, ANXA3, ANXA4, ANXA5,
ANXA6, ANXA7, ANXA9, AP1G1, AP1M2, AP1S1, AP2A1, AP2A2, AP2B1, AP2M1, AP3B1, AP3D1, AP3M1, AP3S1, APP, APPL1, APPL2, ARAF, ARAP1, ARAP3, ARCN1, ARF1, ARF4, ARF6, ARFGEF1,
ARFGEF2, ARFRP1, ARHGAP1, ARHGAP17, ARHGAP18, ARHGAP35, ARHGAP8, ARHGEF1, ARHGEF10L, ARHGEF2, ARHGEF26, ARL1, ARL15, ARL2, ARL5A, ARL6IP1, ARL8A, ARL8B, ASAH1, ASAP2, ASPSCR1, ATG3, ATG5, ATG7, ATM,
ATP6V0C, ATP6V0D1, ATP6V1A, ATP6V1B2, ATP6V1C1, ATP6V1C2, ATP6V1D, ATP6V1E1, ATP6V1G1, ATP6V1H, ATR, ATXN2, BAIAP2, BASP1, BAZ1A, BAZ1B, BCAP29, BCAP31, BCCIP, BET1, BIN2, BLOC1S1, BLOC1S2, BLOC1S4, BLOC1S5,
BLOC1S6, BMX, BNIP1, CAB39, CACNA1C, CACYBP, CADPS2, CALM1, CALR, CALU, CANX, CASK, CCDC50, CCND1, CDC23, CDC42, CDC42BPB, CDC42BPG, CDC42SE2, CDC5L, CDIPT, CDK1, CDK11A, CDK4, CDK5,
CENPV, CFL1, CHD3, CHD4, CHEK1, CHMP1A, CHMP1B, CHMP2A, CHMP5, CHMP6, CHP1, CIB1, CISD2, CKAP5, CLASP2, CLCN7, CLIP1, CLN5, CLPB, CLTA, CLTC, CNN2, CNPY3, COG3, COG4,
COG5, COMMD3, COPB1, COPB2, COPE, COPG1, COPZ1, CPLX1, CPNE1, CPNE3, CSNK1A1, CSNK1D, CSNK2A2, CTNNB1, CTNND1, CTSA, CTSB, CUX1, DCTN2, DCTN3, DENND1A, DGKK, DGKQ, DIAPH1, DIDO1,
DLGAP4, DNAJA2, DNAJA3, DNM1, DNM1L, DNM2, DNMBP, DOCK1, DOCK5, DOCK6, DOP1B, DST, DTNBP1, DUSP3, DYNC1H1, DYNC1I2, DYNC1LI1, DYNC1LI2, DYNLL1, DYNLRB1, ECSIT, EGFR, EHD1, EHD4, EIF2B1,
EIF2B2, EIF2B3, EIF2B4, EIF2B5, EIF2D, ELAVL1, ELMO3, ENO1, EPB41L2, EPB41L5, EPHA2, EPHB2, EPN1, EPS15, EPS8, EPS8L2, EPS8L3, ERBB3, ERBIN, ERGIC1, ERGIC2, ERGIC3, ERLIN1, ERLIN2, EXOC1,
EXOC2, EXOC3, EXOC4, EXOC5, EXOC6, EXOC7, EXOC8, EXPH5, FAM27E3, FBP1, FERMT1, FGD3, FGD4, FIG4, FKBP5, FKBP8, FLII, FLNB, FLOT1, FNBP1L, FRMPD3, GAA, GADD45GIP1, GALC, GAPVD1,
GBA1, GBF1, GDI2, GIGYF2, GLYR1, GM2A, GNA11, GNAI1, GNAI2, GNAI3, GNAQ, GNAS, GNB1, GOLGA7, GOLIM4, GOLPH3, GOLPH3L, GOLT1B, GOPC, GOSR1, GOSR2, GPRASP2, GPRC5A, GRB2, GRIPAP1,
GRTP1, GSK3B, GTPBP1, HAUS1, HAUS3, HAX1, HCFC1, HGS, HIP1, HIP1R, HLA-B, HLA-C, HOOK1, HOOK2, HSPA1B, HSPA5, HSPB1, HSPD1, HSPE1, HTT, HYOU1, ILK, ILKAP, IPCEF1, IQGAP1,
IQGAP2, IQGAP3, IRF9, IRS4, IST1, ITGA1, ITGA3, ITGA6, ITPK1, JAK1, KHDRBS1, KIF11, KIF1A, KIF20B, KIF2A, KIF4A, KIF5B, KIFC1, KLC1, KLC2, KLC4, KNTC1, LAMP1, LAMP2, LAMTOR3,
LANCL1, LEMD3, LGMN, LGR5, LIN7C, LMO7, LRBA, LRCH4, LRP10, LSG1, LYN, MAD2L1, MAGED1, MAGED2, MAP1S, MAP2K2, MAP2K3, MAP2K4, MAP4K3, MAPK1, MAPK13, MAPK14, MAPK3, MAPK7, MAPK8,
MAPK8IP3, MAPKAPK2, MAPKAPK3, MAPRE1, MAPT, MARCKS, MARK2, MBNL1, MCM2, MIF, MOB1A, MOB1B, MON2, MOSPD2, MTM1, MTOR, MVB12A, MVP, MYC, MYH9, MYO6, MYO7B, MYOF, NAAA, NAGLU,
NAP1L1, NAPA, NAPG, NCAPG, NCSTN, NECAP1, NECAP2, NEDD1, NEK6, NEK9, NEU1, NF1, NF2, NIBAN2, NISCH, NKIRAS2, NPM1, NRAS, NRBP1, NSF, NSMCE3, NUDC, NUP50, OSBP, OSBPL10,
OSBPL11, OSBPL3, OSBPL8, OXSR1, P4HA1, P4HA2, PACSIN2, PCTP, PCYOX1, PDCD4, PDCD6, PDCD6IP, PDE4D, PDS5A, PDS5B, PDZD8, PGAM5, PHB1, PHB2, PHLDA2, PHLDA3, PICK1, PIK3C2B, PIK3R1, PIK3R2,
PIK3R3, PIK3R4, PIN1, PITPNA, PITPNB, PITPNM1, PKM, PKN2, PLA2G4A, PLA2G4B, PLD1, PLD2, PLEC, PLEK2, PLEKHA1, PLEKHA2, PLEKHA5, PLEKHA7, PLEKHF2, PLEKHG3, PLEKHH1, PLIN3, PLP2, PLS1, PMF1,
PPIA, PPM1A, PPM1B, PPP1CA, PPP1CB, PPP1R7, PPP1R9B, PPP2CA, PPP2R1B, PPP2R2A, PPP4R3A, PPP5C, PPT1, PRAF2, PRDX1, PRKAA1, PRKAB1, PRKAG1, PRKAR2A, PRKCD, PRKDC, PSAP, PSEN1, PTGES3, PTK2,
PTK2B, PTP4A1, PTPN1, PTPN6, PTPN9, RAB10, RAB11B, RAB13, RAB14, RAB17, RAB18, RAB19, RAB1A, RAB1B, RAB20, RAB21, RAB23, RAB25, RAB2A, RAB33B, RAB35, RAB3GAP1, RAB3GAP2, RAB43, RAB5A,
RAB5B, RAB5C, RAB6A, RAB7A, RAB8A, RAB9A, RABAC1, RABEP1, RABL2A, RABL3, RABL6, RAC1, RACGAP1, RACK1, RAF1, RALA, RALB, RAN, RANBP1, RANBP17, RANGAP1, RAP1A, RAP1GDS1, RAP2B, RAPGEF4,
RASL11A, RB1, RBM12, RBX1, RCN1, RCN2, REPS1, REPS2, RFX3, RHEB, RHOA, RHOF, RHOG, RHOT1, RHOT2, RIC8A, RIF1, RIMS1, RIN1, RIN2, RIN3, RINT1, RMND1, ROCK1, RPS6KA1,
RPS6KA3, RPS6KA4, RPS6KA5, RRAS, RRAS2, RSF1, RSU1, RTN3, RUFY1, SACM1L, SAR1A, SCAMP1, SCAMP2, SCAMP3, SCAMP4, SCARB2, SCFD1, SCFD2, SCP2, SCYL1, SDF4, SEC22B, SEC23A, SEC31A, SEC61A1,
SEC61B, SEC61G, SEL1L, SELENBP1, SEPTIN10, SEPTIN11, SEPTIN14, SEPTIN2, SEPTIN7, SEPTIN8, SEPTIN9, SFT2D2, SFT2D3, SGK3, SH2D3A, SH3BP1, SH3GL2, SH3GLB1, SH3GLB2, SHB, SHD, SIGMAR1, SKP1, SLC25A3, SLC25A33,
SLC25A5, SLC25A6, SLC30A9, SMAD2, SMAD4, SMC1A, SMC2, SMC3, SMC4, SMYD3, SNAP23, SNAP29, SNAP91, SNAPIN, SNF8, SNPH, SNTB2, SNX1, SNX12, SNX13, SNX14, SNX15, SNX17, SNX2, SNX27,
SNX3, SNX4, SNX5, SNX6, SNX7, SNX8, SNX9, SOS1, SOS2, SPC25, SPECC1L, SPTBN1, SSB, STAG1, STAM, STAMBPL1, STARD10, STARD5, STARD7, STAT1, STAT3, STAT5A, STAT5B, STAT6, STEAP3,
STK38, STK39, STMN1, STOML2, STX12, STX16, STX17, STX18, STX3, STX4, STX5, STX7, STXBP2, STXBP3, SUMO2, SWAP70, SYK, SYN1, SYNE2, SYNJ1, SYNJ2BP, SYNM, TAGLN2, TAOK1, TAOK3,
TAP1, TAP2, TBC1D1, TBC1D10B, TBC1D15, TBC1D17, TBC1D4, TBC1D9B, TBL1XR1, TEC, TELO2, TFRC, TGFBRAP1, TJP1, TJP2, TLN1, TLN2, TM9SF1, TMED1, TMED10, TNFAIP8, TNK1, TNK2, TOM1, TP53BP2,
TP73, TPI1, TPX2, TRAPPC3, TRAPPC4, TRAPPC5, TRIM24, TRIM28, TRRAP, TSC1, TSG101, TTC19, TTI1, TUBA1A, TUBB, TUBB4A, TUBB4B, TUBB6, TUBGCP2, TXLNA, TXLNG, TXN, UBC, UCHL3, UHRF1,
ULK3, UNC93B1, URGCP, USE1, USH1C, USO1, USP19, USP8, USP9X, VAC14, VAMP3, VAMP7, VAMP8, VAPA, VAPB, VASP, VAV2, VIPAS39, VPS11, VPS16, VPS18, VPS25, VPS26A, VPS28, VPS29,
VPS33A, VPS33B, VPS35, VPS36, VPS37B, VPS39, VPS45, VPS4A, VPS4B, VPS51, VPS52, VRK1, VTA1, VTI1A, WASF2, WASH2P, WASHC2A, WASHC4, WASHC5, WASL, WDFY1, WDFY3, WDR6, WLS, XPO4,
XPO7, XPOT, XRCC4, XRCC5, XRCC6, YIF1A, YKT6, YWHAB, YWHAE, YWHAG, YWHAH, YWHAQ, YWHAZ, ZBTB3, ZFPL1, ZFYVE1, ZW10, ZWILCH, ZWINT

Gene list: BIN1
bridging integrator 1. This gene encodes several isoforms of a nucleocytoplasmic adaptor protein, one of which was initially identified as a MYC-interacting protein with features of a tumor suppressor. Isoforms that are expressed in the central nervous system may be involved in synaptic vesicle endocytosis and may interact with dynamin, synaptojanin, endophilin, and clathrin. Isoforms that are expressed in muscle and ubiquitously expressed isoforms localize to the cytoplasm and nucleus and activate a caspase-independent apoptotic process. Studies in mouse suggest that this gene plays an important role in cardiac muscle development. Alternate splicing of the gene results in ten transcript variants encoding different isoforms. Aberrant splice variants expressed in tumor cell lines have also been described. [provided by RefSeq, Sep 2011] (NCBI Entrez Gene Database, 274)
Link: http://www.ncbi.nlm.nih.gov/gene/274
